Organism: Xenopus tropicalis
Source: Gene Ontology annotations
Aspect: cellular component
Evidence codes: IBA biological aspect of ancestor

Genes annotated directly (1):
- ercc8: part of, IBA

Further genes annotated to more specific terms (5):
- ercc4
- ercc3
- ercc1
- xpc (xeroderma pigmentosum, complementation group C)
- xpa (xeroderma pigmentosum, complementation group A)

GO term: nucleotide-excision repair complex
Any complex formed of proteins that act in nucleotide-excision repair.
Identifier: GO:0000109
Parent terms: is a nuclear protein-containing complex
Child terms with annotated genes: nucleotide-excision repair factor 1 complex (3); nucleotide-excision repair factor 3 complex (1); ERCC4-ERCC1 complex (1); XPC complex (1)
